# Panc 08.13

Organism: Homo sapiens
Source: Enrichr library DepMap WG CRISPR Screens Sanger CellLines 2019
Set type: genes whose CRISPR knockout reduces the fitness of a cancer cell line
Resource: https://depmap.org/

Genes (258):
TLK2, SHCBP1, NSMCE4A, ZNF273, HGS, IPO7, DDA1, XAGE3, AMD1, CRIPTO, KIAA1143, PRDX3, VPS36, NUP58, RAB10, INTS13, FLII, FTH1, ST3GAL1, METAP1, CDC25B, UFC1, AK4, KAT5, FAM50A,
TMEM230, MAPRE1, EFR3A, DNAAF10, C3orf38, INTS10, VPS37A, CENATAC, NXF2, KRTAP4-7, INTS5, MARCHF5, PSMD8, KRTAP12-4, LCE2B, HMGN5, RAP1B, PPP2R3C, WWTR1, ZNF486, PSMC5, MED26, RPL26L1, CFLAR, STRADB,
H3-3B, KRTAP9-2, DOCK5, ARF3, KDELR3, INTS12, TAF8, KAT7, BRD2, MED1, LIAS, G3BP2, RBM10, SEC16A, TAF5, FECH, BNIP3, SNRNP48, ATP5MC1, ANKRD36, VPS35, AP3S1, EGFR, RFC1, NELFA,
DNAJC9, DEFB114, SNAPIN, SVBP, ZNF91, RAB1B, DDX3X, KDM2A, ZC3H13, PPP2CA, ZNF429, EAPP, TOMM7, RNF4, CCNB1, H2BC21, ITGB5, WNK1, TDG, TVP23C-CDRT4, ATP5MC2, BCAR1, ING3, TAF13, HBS1L,
ZNF285, USP1, ZFC3H1, TRPM7, SYNCRIP, PRP4K, XRN1, TCERG1, NFRKB, BPNT2, TRA2B, RAB28, ZNF730, FURIN, UBA5, SP1, PIGC, RNF103-CHMP3, THRAP3, AP3M2, BDP1, HNRNPA1, HIRA, TAAR1, SLC38A2,
ZC3H18, ANLN, YY1, COX20, PCDH11X, CELSR2, NFE2L3, KRAS, SHOC2, TM2D3, PRB1, USP8, NELFE, PPP1CA, CNOT2, PFN1, COIL, POLR3G, HSPE1-MOB4, KCTD9, BTAF1, XPOT, PRAMEF7, BORA, TNS3,
NRBF2, GML, CNOT9, DPM2, IMPDH2, RLIM, SRC, ARPC3, ELOF1, TFDP1, RAF1, HSBP1, LENG8, TADA2A, SHLD2, LUZP6, ZNF141, ELMO2, RBM26, RFK, ADH5, SELENOK, RBM48, DPCD, ITGAV,
BOLA3, FERMT3, SLC25A38, JKAMP, MED29, GMNN, VPS26A, FAM177A1, NT5C3A, INTS14, CDK12, CNOT1, ZMAT2, WDR46, SMS, TCEAL7, RPAIN, LYRM7, HENMT1, MAPK6, LPAR1, FAM204A, TAF2, PIGY, AADAT,
IFNL2, POLR2M, AHCYL1, CCNT2, PKN2, VCX2, POU5F1, ID2, GFPT1, PTMA, YWHAE, CDRT15, RHOA, GLE1, CBX3, DPPA3, EXOC1, USP18, PAF1, EIF3H, RCN1, LLPH, EP400, HMGB1, GZMH,
ACTR8, ASH2L, KRTAP5-8, UQCRH, LSM12, RNF11, YWHAZ, FOSL1, HMHB1, SP110, CMC1, INTS15, SUPT4H1, IGLON5, NXT1, CSNK2A1, OLA1, PTK2, TMEM258, DSTN, SMG7, LIMS1, HSP90B1, SLC12A7, POTEG,
WDR7, PIH1D1, ATP5MF, NBAS, ZNF559, C1D, ZNF98, DPY30
